Organism: Mus musculus
Source: miEAA, miRTarBase mature

microRNAs (1):
- mmu-miR-324-3p

microRNA set: Zmat4
